PFOCR Pathway Figure Associations 2024
Organism: Homo sapiens
Source: Harmonizome
Sets of genes/proteins extracted from pathway figures in research publications using optical character recognition, updated for 2024

CDH2, HES1, HEY1, MMP9, MTOR, PTEN (PMC11092382__F2; Antitumor effects of sophocarpine through multiple signaling pathways (Pathway Figure Optical Character Recognition, ))
ARG1, CCND1, MTOR, NOS2 (PMC10536424__F3; Anti-cancer mechanisms of PDE5 inhibitors (Pathway Figure Optical Character Recognition, ))
IRS1, OGT, PDK1 (PMC2794709__F2; O-GlcNAc and phosphate regulate the insulin signaling pathway at the plasma membrane (Pathway Figure Optical Character Recognition, ))
CD40, LTBR, RELB, TRAF1, TRAF2, TRAF3 (PMC3218875__F2; Noncanonical NFKB signalling (Pathway Figure Optical Character Recognition, ))
DKK1, GSK3B, JUN, WNT3 (PMC2639789__F9; Summary diagram of E2 regulation of Wnt/Beta-catenin signaling pathway after cerebral ischemia and proposed role in E2 ischemic neuroprotection (Pathway Figure Optical Character Recognition, ))
ACSL4, ANGPTL4, EMP1, GPX4, NOX4, SLC7A11 (PMC10955039__F6; Hippo signalling pathway in ferroptosis (Pathway Figure Optical Character Recognition, ))
CDC34, CDK2, CUL1, CUL3, RBX1, SKP1 (PMC1899986__F8; A model for cyclin E degradation regulated by two E3 ligases (Pathway Figure Optical Character Recognition, ))
GHR, SOCS2, SOCS3 (PMC2494844__F2; Genomic dissection of the cytokine-controlled STAT5 signaling network in liver (Pathway Figure Optical Character Recognition, ))
BAX, MYD88, TNF (PMC10135714__F10; Schematic illustration shows the protective effect of extract of Lonicera japonica in particulate-matter (PM)2 (Pathway Figure Optical Character Recognition, ))
MT-CO2, GP9, TAB2, TOLLIP (PMC1622797__F5; Proposed molecular model of dietary omega-3 fatty acid interference with IL-1 signaling pathways leading to COX-2 induction in EC (Pathway Figure Optical Character Recognition, ))
DLAT, DLD, G6PD, GPD2, GPI (PMC10305000__F6; Reconstructed fatty acid synthesis pathway of ST7-B (Pathway Figure Optical Character Recognition, ))
ATM, ATR, ERCC4 (PMC10954797__F4; ERCC4 may serve as an important regulatory factor for the upregulation of PD-L1 expression induced by DNA damage signals and DDR defects (Pathway Figure Optical Character Recognition, ))
CP, CPD, SHD (PMC10940142__F1; Schematic overview describing the target pathway and overall metabolic strategies for heme production (Pathway Figure Optical Character Recognition, ))
APC, CTNNB1, LRP5, LRP6 (PMC2663984__F5; Expanded canonical Wnt/GSK3 signaling pathway (Pathway Figure Optical Character Recognition, ))
IRS1, JAK2, MYD88, STRA6, TLR2, TLR4 (PMC11316721__F1; Molecular mechanisms of RBP4 in insulin resistance (Pathway Figure Optical Character Recognition, ))
ATIC, FAS, HMGCR, LDLR (PMC2667705__F7; Regulation of hepatic HNF4A expression by insulin: involvement of SREBPs and proposed liver impairments (Pathway Figure Optical Character Recognition, ))
IRS1, JAK2, PDE3B, POMC, STAT3 (PMC2893383__F2; Schematic of leptin signaling through STAT3 and PDE3B pathways in POMC and NT neurons in the hypothalamus (Pathway Figure Optical Character Recognition, ))
APAF1, BCL2, BID (PMC1774279__F1; Two major intracellular pathways cause apoptosis (Pathway Figure Optical Character Recognition, ))
CIT, GIP, MAL (PMC2442833__F1; Metabolic network of oryza sativa L (Pathway Figure Optical Character Recognition, ))
CDH1, CDH2, SOX2, TJP1, VIM (PMC10041595__F5; NRF1 Regulates the Epithelial Mesenchymal Transition of Breast Cancer by Modulating ROS Homeostasis (Pathway Figure Optical Character Recognition, ))
APC, CTNNB1, LRP5, LRP6, PORCN (PMC11201634__F4; An illustration of the specific Wnt signaling pathway associated inhibitors that have been studied in preclinical and clinical trials for pediatric tumors (Pathway Figure Optical Character Recognition, ))
ARG1, TNC, UHRF1 (PMC10921743__F10; AMPK involvement in central sensitization of chronic migraine (Pathway Figure Optical Character Recognition, ))
BDNF, CRH, CRP, IL1B, IL2, WAS (PMC2995293__F2; Immune and central nervous systems interact and contribute to the etiology and pathophysiology of cytokine-induced depression (Pathway Figure Optical Character Recognition, ))
CUL3, KCTD13, MVP, RHOA, TAOK2 (PMC11211608__F2; Understanding copy number variations through their genes: a molecular view on 16p11.2 deletion and duplication syndromes (Pathway Figure Optical Character Recognition, ))
KIT, LYN, SRC (PMC2696319__F1; Sites of mutation which can result in activation of the Raf>MEK>ERK pathway (Pathway Figure Optical Character Recognition, ))
FGD2, RHO (PMC1770897__F4; Model of TRD: The t haplotype encodes several Distorters (only two are shown), which are expressed in all sperm cells derived from a t/+ male and act on two opposing Rho signaling pathways regulating Smok1 (Pathway Figure Optical Character Recognition, ))
BTK, FYN, LPA, LYN, SYK (PMC2094129__F2; Respective balance between Gi- and Gs-dependent signalling pathways and their roles in the modification of FcARI-mediated mast cell degranulation (Pathway Figure Optical Character Recognition, ))
ATG13, MTOR, ULK1, ULK2 (PMC10743592__F2; Presentation of the action of ghrelin on autophagy (Pathway Figure Optical Character Recognition, ))
CDC42, GAB1, GRB2, PXN, RHO, SRC (PMC2659375__F2; MET as a target for treatment of chest tumours (Pathway Figure Optical Character Recognition, ))
BAD, MTOR, PDK1, PTEN, XIAP (PMC2571037__F1; Anticancer therapy: boosting the bang of Bim (Pathway Figure Optical Character Recognition, ))
